GO term: high density lipoprotein particle mediated signaling
Species: Gallus gallus
Database: Gene Ontology annotations
Description: The series of molecular signals mediated by the detection of high density lipoprotein particle.
Identifier: GO:0055097
Synonyms: high density lipoprotein mediated signalling; high density lipoprotein particle mediated signal transduction; high density lipoprotein particle-mediated signaling
Parent terms: is a lipoprotein particle mediated signaling; part of cellular response to high density lipoprotein particle stimulus
Aspect: biological process
Evidence codes: IEA electronic annotation

Genes annotated directly (1):
- SCARB1 (scavenger receptor class B member 1): involved in, IEA
